Organism: Homo sapiens
Source: Enrichr library Rummagene transcription factors
Set type: gene sets mined from supplementary tables of open-access papers
Resource: https://rummagene.com/

Genes (28):
ACTN3, AVEN, CAVIN1, CD226, CDC42EP4, CHEK2, CYBB, EGLN3, FSTL1, GYPA, GYPB, GYPE, KDM6B, KIF2A, NRROS, PARP1, PCDHAC2, SIGLEC10, SIGLEC11, SIGLEC16, SLC1A4, SPSB1, TTC4, UBTD2, WASF2,
WDR33, YBX3, ZSWIM2

Set: PMC10363146-41598 2023 38681 MOESM1 ESM.pdf-328-ZNF597 ZNF597
Study: PMC10363146
